Pathogenic Escherichia coli infection (part 2 of 2)
Homo sapiens, miEAA, KEGG mature

microRNAs, continued:
hsa-miR-4724-5p, hsa-miR-4725-3p, hsa-miR-4725-5p, hsa-miR-4726-3p, hsa-miR-4726-5p, hsa-miR-4728-5p, hsa-miR-4729, hsa-miR-4731-3p, hsa-miR-4731-5p, hsa-miR-4732-3p, hsa-miR-4732-5p, hsa-miR-4733-3p, hsa-miR-4733-5p, hsa-miR-4735-3p, hsa-miR-4735-5p, hsa-miR-4736, hsa-miR-4738-3p, hsa-miR-4739, hsa-miR-4740-3p, hsa-miR-4740-5p, hsa-miR-4741, hsa-miR-4742-3p, hsa-miR-4743-3p, hsa-miR-4744, hsa-miR-4745-5p,
hsa-miR-4747-3p, hsa-miR-4747-5p, hsa-miR-4748, hsa-miR-4749-5p, hsa-miR-4753-3p, hsa-miR-4753-5p, hsa-miR-4755-3p, hsa-miR-4756-3p, hsa-miR-4756-5p, hsa-miR-4757-5p, hsa-miR-4758-3p, hsa-miR-4758-5p, hsa-miR-4761-3p, hsa-miR-4761-5p, hsa-miR-4762-3p, hsa-miR-4762-5p, hsa-miR-4763-3p, hsa-miR-4764-3p, hsa-miR-4764-5p, hsa-miR-4765, hsa-miR-4766-5p, hsa-miR-4768-3p, hsa-miR-4768-5p, hsa-miR-4769-5p, hsa-miR-4770,
hsa-miR-4772-3p, hsa-miR-4772-5p, hsa-miR-4773, hsa-miR-4774-3p, hsa-miR-4775, hsa-miR-4776-3p, hsa-miR-4777-5p, hsa-miR-4778-5p, hsa-miR-4779, hsa-miR-4780, hsa-miR-4781-3p, hsa-miR-4781-5p, hsa-miR-4783-5p, hsa-miR-4784, hsa-miR-4786-5p, hsa-miR-4789-3p, hsa-miR-4789-5p, hsa-miR-4790-3p, hsa-miR-4791, hsa-miR-4793-3p, hsa-miR-4793-5p, hsa-miR-4795-3p, hsa-miR-4795-5p, hsa-miR-4796-3p, hsa-miR-4797-5p,
hsa-miR-4798-3p, hsa-miR-4799-3p, hsa-miR-4799-5p, hsa-miR-4801, hsa-miR-4802-3p, hsa-miR-4803, hsa-miR-4804-3p, hsa-miR-483-3p, hsa-miR-483-5p, hsa-miR-484, hsa-miR-485-3p, hsa-miR-485-5p, hsa-miR-486-3p, hsa-miR-486-5p, hsa-miR-487a-3p, hsa-miR-488-3p, hsa-miR-488-5p, hsa-miR-489-3p, hsa-miR-490-3p, hsa-miR-490-5p, hsa-miR-491-3p, hsa-miR-491-5p, hsa-miR-493-3p, hsa-miR-493-5p, hsa-miR-494-3p,
hsa-miR-494-5p, hsa-miR-495-3p, hsa-miR-495-5p, hsa-miR-496, hsa-miR-497-3p, hsa-miR-497-5p, hsa-miR-498-5p, hsa-miR-4999-5p, hsa-miR-499a-3p, hsa-miR-499a-5p, hsa-miR-499b-3p, hsa-miR-5000-3p, hsa-miR-5000-5p, hsa-miR-5001-3p, hsa-miR-5001-5p, hsa-miR-5002-3p, hsa-miR-5002-5p, hsa-miR-5003-3p, hsa-miR-5003-5p, hsa-miR-5004-3p, hsa-miR-5006-5p, hsa-miR-5007-3p, hsa-miR-5007-5p, hsa-miR-5008-5p, hsa-miR-500a-3p,
hsa-miR-500a-5p, hsa-miR-500b-3p, hsa-miR-500b-5p, hsa-miR-501-5p, hsa-miR-5010-3p, hsa-miR-5010-5p, hsa-miR-5011-3p, hsa-miR-5011-5p, hsa-miR-502-5p, hsa-miR-503-5p, hsa-miR-504-3p, hsa-miR-504-5p, hsa-miR-5047, hsa-miR-505-3p, hsa-miR-505-5p, hsa-miR-506-3p, hsa-miR-507, hsa-miR-508-3p, hsa-miR-508-5p, hsa-miR-5087, hsa-miR-5088-3p, hsa-miR-5088-5p, hsa-miR-5089-3p, hsa-miR-5089-5p, hsa-miR-509-3-5p,
hsa-miR-509-5p, hsa-miR-5090, hsa-miR-5093, hsa-miR-510-5p, hsa-miR-5100, hsa-miR-511-3p, hsa-miR-511-5p, hsa-miR-512-3p, hsa-miR-512-5p, hsa-miR-513a-3p, hsa-miR-513a-5p, hsa-miR-513b-5p, hsa-miR-513c-3p, hsa-miR-513c-5p, hsa-miR-514b-5p, hsa-miR-515-3p, hsa-miR-515-5p, hsa-miR-516a-3p, hsa-miR-516a-5p, hsa-miR-516b-3p, hsa-miR-517-5p, hsa-miR-5186, hsa-miR-5187-5p, hsa-miR-5188, hsa-miR-5189-5p,
hsa-miR-518a-5p, hsa-miR-518d-5p, hsa-miR-518e-5p, hsa-miR-518f-5p, hsa-miR-5190, hsa-miR-5192, hsa-miR-5193, hsa-miR-5194, hsa-miR-5195-3p, hsa-miR-5195-5p, hsa-miR-5196-3p, hsa-miR-5196-5p, hsa-miR-5197-3p, hsa-miR-519a-3p, hsa-miR-519a-5p, hsa-miR-519b-3p, hsa-miR-519b-5p, hsa-miR-519c-3p, hsa-miR-519c-5p, hsa-miR-519d-3p, hsa-miR-519d-5p, hsa-miR-519e-3p, hsa-miR-519e-5p, hsa-miR-520a-3p, hsa-miR-520b-3p,
hsa-miR-520c-3p, hsa-miR-520c-5p, hsa-miR-520d-3p, hsa-miR-520d-5p, hsa-miR-520e-3p, hsa-miR-520f-3p, hsa-miR-520f-5p, hsa-miR-520g-3p, hsa-miR-520g-5p, hsa-miR-520h, hsa-miR-522-3p, hsa-miR-522-5p, hsa-miR-523-5p, hsa-miR-524-3p, hsa-miR-524-5p, hsa-miR-525-3p, hsa-miR-526a-5p, hsa-miR-526b-3p, hsa-miR-526b-5p, hsa-miR-527, hsa-miR-532-3p, hsa-miR-532-5p, hsa-miR-539-3p, hsa-miR-539-5p, hsa-miR-541-3p,
hsa-miR-541-5p, hsa-miR-542-3p, hsa-miR-542-5p, hsa-miR-543, hsa-miR-544a, hsa-miR-544b, hsa-miR-545-3p, hsa-miR-545-5p, hsa-miR-548a-3p, hsa-miR-548a-5p, hsa-miR-548aa, hsa-miR-548ab, hsa-miR-548ac, hsa-miR-548ad-5p, hsa-miR-548ae-3p, hsa-miR-548ae-5p, hsa-miR-548ah-3p, hsa-miR-548ah-5p, hsa-miR-548aj-3p, hsa-miR-548aj-5p, hsa-miR-548ak, hsa-miR-548am-3p, hsa-miR-548am-5p, hsa-miR-548ap-3p, hsa-miR-548ap-5p,
hsa-miR-548aq-3p, hsa-miR-548aq-5p, hsa-miR-548ar-3p, hsa-miR-548ar-5p, hsa-miR-548as-3p, hsa-miR-548as-5p, hsa-miR-548at-3p, hsa-miR-548at-5p, hsa-miR-548au-3p, hsa-miR-548au-5p, hsa-miR-548av-3p, hsa-miR-548aw, hsa-miR-548ay-3p, hsa-miR-548ay-5p, hsa-miR-548az-3p, hsa-miR-548az-5p, hsa-miR-548b-3p, hsa-miR-548b-5p, hsa-miR-548bb-3p, hsa-miR-548bb-5p, hsa-miR-548c-3p, hsa-miR-548c-5p, hsa-miR-548d-3p, hsa-miR-548d-5p, hsa-miR-548e-3p,
hsa-miR-548e-5p, hsa-miR-548f-3p, hsa-miR-548f-5p, hsa-miR-548g-3p, hsa-miR-548g-5p, hsa-miR-548h-3p, hsa-miR-548h-5p, hsa-miR-548i, hsa-miR-548j-3p, hsa-miR-548j-5p, hsa-miR-548l, hsa-miR-548m, hsa-miR-548n, hsa-miR-548o-3p, hsa-miR-548o-5p, hsa-miR-548p, hsa-miR-548s, hsa-miR-548t-3p, hsa-miR-548t-5p, hsa-miR-548u, hsa-miR-548v, hsa-miR-548w, hsa-miR-548x-3p, hsa-miR-548x-5p, hsa-miR-548y,
hsa-miR-548z, hsa-miR-550a-3p, hsa-miR-550b-3p, hsa-miR-551b-5p, hsa-miR-552-3p, hsa-miR-552-5p, hsa-miR-556-3p, hsa-miR-557, hsa-miR-5571-5p, hsa-miR-5572, hsa-miR-5579-5p, hsa-miR-558, hsa-miR-5580-3p, hsa-miR-5581-3p, hsa-miR-5581-5p, hsa-miR-5582-3p, hsa-miR-5582-5p, hsa-miR-5583-3p, hsa-miR-5584-5p, hsa-miR-5586-3p, hsa-miR-5586-5p, hsa-miR-5587-5p, hsa-miR-5588-3p, hsa-miR-5588-5p, hsa-miR-5589-3p,
hsa-miR-5589-5p, hsa-miR-559, hsa-miR-5590-3p, hsa-miR-5591-5p, hsa-miR-561-3p, hsa-miR-561-5p, hsa-miR-562, hsa-miR-563, hsa-miR-564, hsa-miR-567, hsa-miR-5680, hsa-miR-5681a, hsa-miR-5681b, hsa-miR-5682, hsa-miR-5683, hsa-miR-5684, hsa-miR-5685, hsa-miR-5688, hsa-miR-5689, hsa-miR-569, hsa-miR-5690, hsa-miR-5691, hsa-miR-5692a, hsa-miR-5692b, hsa-miR-5692c,
hsa-miR-5693, hsa-miR-5694, hsa-miR-5695, hsa-miR-5696, hsa-miR-5697, hsa-miR-5698, hsa-miR-5699-3p, hsa-miR-570-3p, hsa-miR-5700, hsa-miR-5702, hsa-miR-5703, hsa-miR-5704, hsa-miR-571, hsa-miR-573, hsa-miR-574-3p, hsa-miR-574-5p, hsa-miR-575, hsa-miR-576-3p, hsa-miR-576-5p, hsa-miR-577, hsa-miR-579-3p, hsa-miR-580-3p, hsa-miR-582-3p, hsa-miR-582-5p, hsa-miR-583,
hsa-miR-584-3p, hsa-miR-584-5p, hsa-miR-585-3p, hsa-miR-585-5p, hsa-miR-586, hsa-miR-587, hsa-miR-588, hsa-miR-589-3p, hsa-miR-590-3p, hsa-miR-591, hsa-miR-592, hsa-miR-593-3p, hsa-miR-595, hsa-miR-597-3p, hsa-miR-597-5p, hsa-miR-598-3p, hsa-miR-599, hsa-miR-603, hsa-miR-604, hsa-miR-605-3p, hsa-miR-605-5p, hsa-miR-607, hsa-miR-6071, hsa-miR-6072, hsa-miR-6073,
hsa-miR-6075, hsa-miR-6076, hsa-miR-6077, hsa-miR-608, hsa-miR-6081, hsa-miR-6083, hsa-miR-6085, hsa-miR-6086, hsa-miR-6088, hsa-miR-6089, hsa-miR-609, hsa-miR-6090, hsa-miR-610, hsa-miR-612, hsa-miR-6124, hsa-miR-6126, hsa-miR-6127, hsa-miR-6129, hsa-miR-6130, hsa-miR-6131, hsa-miR-6132, hsa-miR-6133, hsa-miR-6134, hsa-miR-615-3p, hsa-miR-616-3p,
hsa-miR-616-5p, hsa-miR-6165, hsa-miR-619-5p, hsa-miR-620, hsa-miR-621, hsa-miR-622, hsa-miR-624-3p, hsa-miR-624-5p, hsa-miR-625-3p, hsa-miR-625-5p, hsa-miR-626, hsa-miR-627-3p, hsa-miR-627-5p, hsa-miR-628-5p, hsa-miR-629-3p, hsa-miR-630, hsa-miR-633, hsa-miR-636, hsa-miR-640, hsa-miR-641, hsa-miR-642a-3p, hsa-miR-642a-5p, hsa-miR-642b-3p, hsa-miR-642b-5p, hsa-miR-643,
hsa-miR-644a, hsa-miR-646, hsa-miR-647, hsa-miR-648, hsa-miR-649, hsa-miR-6499-3p, hsa-miR-650, hsa-miR-6500-3p, hsa-miR-6501-5p, hsa-miR-6502-3p, hsa-miR-6502-5p, hsa-miR-6504-3p, hsa-miR-6505-5p, hsa-miR-6506-5p, hsa-miR-6507-3p, hsa-miR-6507-5p, hsa-miR-6508-3p, hsa-miR-6508-5p, hsa-miR-6509-3p, hsa-miR-6509-5p, hsa-miR-651-3p, hsa-miR-651-5p, hsa-miR-6510-3p, hsa-miR-6511a-3p, hsa-miR-6511a-5p,
hsa-miR-6511b-3p, hsa-miR-6511b-5p, hsa-miR-6512-3p, hsa-miR-6512-5p, hsa-miR-6513-3p, hsa-miR-6513-5p, hsa-miR-6514-5p, hsa-miR-6515-3p, hsa-miR-6515-5p, hsa-miR-6516-5p, hsa-miR-652-3p, hsa-miR-653-3p, hsa-miR-654-5p, hsa-miR-655-3p, hsa-miR-655-5p, hsa-miR-656-3p, hsa-miR-657, hsa-miR-658, hsa-miR-660-3p, hsa-miR-660-5p, hsa-miR-661, hsa-miR-662, hsa-miR-663a, hsa-miR-664a-3p, hsa-miR-664b-3p,
hsa-miR-665, hsa-miR-668-3p, hsa-miR-670-3p, hsa-miR-671-5p, hsa-miR-6715b-3p, hsa-miR-6716-5p, hsa-miR-6717-5p, hsa-miR-6719-3p, hsa-miR-6720-3p, hsa-miR-6720-5p, hsa-miR-6721-5p, hsa-miR-6722-3p, hsa-miR-6722-5p, hsa-miR-6726-5p, hsa-miR-6727-3p, hsa-miR-6728-3p, hsa-miR-6728-5p, hsa-miR-6729-3p, hsa-miR-6730-3p, hsa-miR-6730-5p, hsa-miR-6731-5p, hsa-miR-6733-3p, hsa-miR-6733-5p, hsa-miR-6734-3p, hsa-miR-6734-5p,
hsa-miR-6735-3p, hsa-miR-6736-3p, hsa-miR-6736-5p, hsa-miR-6737-5p, hsa-miR-6738-3p, hsa-miR-6738-5p, hsa-miR-6739-3p, hsa-miR-6739-5p, hsa-miR-6740-3p, hsa-miR-6740-5p, hsa-miR-6741-3p, hsa-miR-6742-3p, hsa-miR-6743-5p, hsa-miR-6744-3p, hsa-miR-6745, hsa-miR-6746-3p, hsa-miR-6746-5p, hsa-miR-6747-3p, hsa-miR-6747-5p, hsa-miR-6748-3p, hsa-miR-6748-5p, hsa-miR-6749-3p, hsa-miR-675-5p, hsa-miR-6750-5p, hsa-miR-6751-3p,
hsa-miR-6751-5p, hsa-miR-6752-3p, hsa-miR-6752-5p, hsa-miR-6754-3p, hsa-miR-6754-5p, hsa-miR-6756-3p, hsa-miR-6756-5p, hsa-miR-6757-3p, hsa-miR-6757-5p, hsa-miR-6758-3p, hsa-miR-6758-5p, hsa-miR-6759-3p, hsa-miR-676-3p, hsa-miR-676-5p, hsa-miR-6760-3p, hsa-miR-6760-5p, hsa-miR-6761-5p, hsa-miR-6762-3p, hsa-miR-6762-5p, hsa-miR-6763-5p, hsa-miR-6764-5p, hsa-miR-6765-3p, hsa-miR-6765-5p, hsa-miR-6766-5p, hsa-miR-6768-3p,
hsa-miR-6768-5p, hsa-miR-6769a-3p, hsa-miR-6769a-5p, hsa-miR-6769b-3p, hsa-miR-6769b-5p, hsa-miR-6770-5p, hsa-miR-6771-3p, hsa-miR-6771-5p, hsa-miR-6772-5p, hsa-miR-6773-3p, hsa-miR-6775-3p, hsa-miR-6775-5p, hsa-miR-6776-3p, hsa-miR-6777-3p, hsa-miR-6777-5p, hsa-miR-6778-3p, hsa-miR-6778-5p, hsa-miR-6779-3p, hsa-miR-6779-5p, hsa-miR-6780a-5p, hsa-miR-6780b-3p, hsa-miR-6780b-5p, hsa-miR-6781-3p, hsa-miR-6781-5p, hsa-miR-6782-5p,
hsa-miR-6783-3p, hsa-miR-6783-5p, hsa-miR-6785-5p, hsa-miR-6786-3p, hsa-miR-6787-3p, hsa-miR-6787-5p, hsa-miR-6788-5p, hsa-miR-6789-3p, hsa-miR-6790-3p, hsa-miR-6791-3p, hsa-miR-6791-5p, hsa-miR-6792-3p, hsa-miR-6793-3p, hsa-miR-6794-3p, hsa-miR-6795-3p, hsa-miR-6795-5p, hsa-miR-6796-3p, hsa-miR-6797-3p, hsa-miR-6797-5p, hsa-miR-6798-5p, hsa-miR-6799-3p, hsa-miR-6799-5p, hsa-miR-6800-3p, hsa-miR-6801-3p, hsa-miR-6801-5p,
hsa-miR-6802-5p, hsa-miR-6803-5p, hsa-miR-6804-3p, hsa-miR-6804-5p, hsa-miR-6805-3p, hsa-miR-6807-5p, hsa-miR-6808-3p, hsa-miR-6808-5p, hsa-miR-6809-3p, hsa-miR-6810-3p, hsa-miR-6810-5p, hsa-miR-6811-5p, hsa-miR-6812-3p, hsa-miR-6812-5p, hsa-miR-6813-3p, hsa-miR-6813-5p, hsa-miR-6814-5p, hsa-miR-6815-5p, hsa-miR-6816-3p, hsa-miR-6817-3p, hsa-miR-6818-3p, hsa-miR-6818-5p, hsa-miR-6819-3p, hsa-miR-6819-5p, hsa-miR-6820-3p,
hsa-miR-6821-3p, hsa-miR-6821-5p, hsa-miR-6822-5p, hsa-miR-6823-5p, hsa-miR-6825-5p, hsa-miR-6826-3p, hsa-miR-6826-5p, hsa-miR-6827-5p, hsa-miR-6828-3p, hsa-miR-6828-5p, hsa-miR-6829-3p, hsa-miR-6829-5p, hsa-miR-6830-3p, hsa-miR-6831-3p, hsa-miR-6831-5p, hsa-miR-6832-3p, hsa-miR-6832-5p, hsa-miR-6833-3p, hsa-miR-6833-5p, hsa-miR-6834-5p, hsa-miR-6835-3p, hsa-miR-6836-3p, hsa-miR-6836-5p, hsa-miR-6837-3p, hsa-miR-6837-5p,
hsa-miR-6838-3p, hsa-miR-6838-5p, hsa-miR-6839-3p, hsa-miR-6839-5p, hsa-miR-6840-3p, hsa-miR-6841-5p, hsa-miR-6842-5p, hsa-miR-6843-3p, hsa-miR-6844, hsa-miR-6845-3p, hsa-miR-6845-5p, hsa-miR-6846-3p, hsa-miR-6846-5p, hsa-miR-6847-3p, hsa-miR-6847-5p, hsa-miR-6848-3p, hsa-miR-6848-5p, hsa-miR-6849-3p, hsa-miR-6851-3p, hsa-miR-6851-5p, hsa-miR-6852-5p, hsa-miR-6853-5p, hsa-miR-6854-3p, hsa-miR-6854-5p, hsa-miR-6855-5p,
hsa-miR-6856-5p, hsa-miR-6857-5p, hsa-miR-6858-3p, hsa-miR-6858-5p, hsa-miR-6859-3p, hsa-miR-6859-5p, hsa-miR-6860, hsa-miR-6862-5p, hsa-miR-6864-3p, hsa-miR-6864-5p, hsa-miR-6865-5p, hsa-miR-6866-3p, hsa-miR-6866-5p, hsa-miR-6867-3p, hsa-miR-6867-5p, hsa-miR-6868-3p, hsa-miR-6868-5p, hsa-miR-6869-5p, hsa-miR-6870-3p, hsa-miR-6870-5p, hsa-miR-6871-3p, hsa-miR-6871-5p, hsa-miR-6872-3p, hsa-miR-6873-3p, hsa-miR-6873-5p,
hsa-miR-6875-3p, hsa-miR-6875-5p, hsa-miR-6876-3p, hsa-miR-6876-5p, hsa-miR-6877-3p, hsa-miR-6877-5p, hsa-miR-6878-3p, hsa-miR-6878-5p, hsa-miR-6880-5p, hsa-miR-6881-3p, hsa-miR-6881-5p, hsa-miR-6882-3p, hsa-miR-6882-5p, hsa-miR-6883-3p, hsa-miR-6883-5p, hsa-miR-6884-3p, hsa-miR-6884-5p, hsa-miR-6885-3p, hsa-miR-6885-5p, hsa-miR-6886-3p, hsa-miR-6887-3p, hsa-miR-6887-5p, hsa-miR-6888-3p, hsa-miR-6888-5p, hsa-miR-6889-3p,
hsa-miR-6889-5p, hsa-miR-6890-3p, hsa-miR-6890-5p, hsa-miR-6891-3p, hsa-miR-6891-5p, hsa-miR-6892-3p, hsa-miR-6892-5p, hsa-miR-6893-3p, hsa-miR-6893-5p, hsa-miR-6894-5p, hsa-miR-6895-3p, hsa-miR-6895-5p, hsa-miR-7-1-3p, hsa-miR-7-2-3p, hsa-miR-7-5p, hsa-miR-708-3p, hsa-miR-708-5p, hsa-miR-7106-5p, hsa-miR-7107-5p, hsa-miR-7108-3p, hsa-miR-7109-3p, hsa-miR-7109-5p, hsa-miR-711, hsa-miR-7110-3p, hsa-miR-7110-5p,
hsa-miR-7111-3p, hsa-miR-7111-5p, hsa-miR-7113-3p, hsa-miR-7113-5p, hsa-miR-7150, hsa-miR-7151-3p, hsa-miR-7152-5p, hsa-miR-7154-3p, hsa-miR-7154-5p, hsa-miR-7155-3p, hsa-miR-7155-5p, hsa-miR-7156-3p, hsa-miR-7156-5p, hsa-miR-7157-5p, hsa-miR-7158-3p, hsa-miR-7159-3p, hsa-miR-7159-5p, hsa-miR-7160-5p, hsa-miR-7161-5p, hsa-miR-7162-3p, hsa-miR-7162-5p, hsa-miR-744-3p, hsa-miR-744-5p, hsa-miR-7515, hsa-miR-758-3p,
hsa-miR-758-5p, hsa-miR-759, hsa-miR-760, hsa-miR-761, hsa-miR-762, hsa-miR-764, hsa-miR-765, hsa-miR-766-3p, hsa-miR-766-5p, hsa-miR-767-5p, hsa-miR-769-3p, hsa-miR-769-5p, hsa-miR-770-5p, hsa-miR-7703, hsa-miR-7704, hsa-miR-7706, hsa-miR-7844-5p, hsa-miR-7845-5p, hsa-miR-7846-3p, hsa-miR-7847-3p, hsa-miR-7849-3p, hsa-miR-7850-5p, hsa-miR-7851-3p, hsa-miR-7852-3p, hsa-miR-7853-5p,
hsa-miR-7854-3p, hsa-miR-7855-5p, hsa-miR-7856-5p, hsa-miR-7973, hsa-miR-7976, hsa-miR-7977, hsa-miR-802, hsa-miR-8052, hsa-miR-8053, hsa-miR-8055, hsa-miR-8056, hsa-miR-8057, hsa-miR-8059, hsa-miR-8060, hsa-miR-8062, hsa-miR-8063, hsa-miR-8064, hsa-miR-8065, hsa-miR-8066, hsa-miR-8067, hsa-miR-8068, hsa-miR-8069, hsa-miR-8070, hsa-miR-8071, hsa-miR-8073,
hsa-miR-8076, hsa-miR-8077, hsa-miR-8079, hsa-miR-8080, hsa-miR-8081, hsa-miR-8082, hsa-miR-8083, hsa-miR-8084, hsa-miR-8085, hsa-miR-8086, hsa-miR-8087, hsa-miR-8485, hsa-miR-873-5p, hsa-miR-874-3p, hsa-miR-875-3p, hsa-miR-875-5p, hsa-miR-876-5p, hsa-miR-877-3p, hsa-miR-877-5p, hsa-miR-885-5p, hsa-miR-887-3p, hsa-miR-887-5p, hsa-miR-888-3p, hsa-miR-888-5p, hsa-miR-890,
hsa-miR-891a-3p, hsa-miR-891a-5p, hsa-miR-891b, hsa-miR-892a, hsa-miR-892b, hsa-miR-892c-5p, hsa-miR-9-3p, hsa-miR-9-5p, hsa-miR-920, hsa-miR-922, hsa-miR-924, hsa-miR-92a-1-5p, hsa-miR-92a-2-5p, hsa-miR-92a-3p, hsa-miR-92b-3p, hsa-miR-93-3p, hsa-miR-93-5p, hsa-miR-933, hsa-miR-935, hsa-miR-936, hsa-miR-937-5p, hsa-miR-938, hsa-miR-939-3p, hsa-miR-939-5p, hsa-miR-940,
hsa-miR-942-3p, hsa-miR-942-5p, hsa-miR-944, hsa-miR-95-5p, hsa-miR-9500, hsa-miR-96-3p, hsa-miR-96-5p, hsa-miR-98-3p, hsa-miR-98-5p, hsa-miR-99a-3p, hsa-miR-99b-3p, hsa-miR-99b-5p
